Organism: Homo sapiens
Source: DSigDB
Evidence: kinase inhibitor profiling, GSK panel

Targets (15):
- ALK (ALK receptor tyrosine kinase): 11.67% of control activity at 0.1uM; 11.16% of control activity at 1uM
- CLK2 (CDC like kinase 2): 11.57% of control activity at 1uM
- DYRK1A (dual specificity tyrosine phosphorylation regulated kinase 1A): 13.49% of control activity at 1uM
- EGFR (epidermal growth factor receptor): 9.6% of control activity at 1uM
- IGF1R (insulin like growth factor 1 receptor): -1.23% of control activity at 0.1uM; -1.28% of control activity at 1uM
- INSR (insulin receptor): -2.61% of control activity at 0.1uM; -1.84% of control activity at 1uM
- INSRR (insulin receptor related receptor): 3.34% of control activity at 1uM
- LRRK2 (leucine rich repeat kinase 2): 14.61% of control activity at 0.1uM; 5.25% of control activity at 1uM
- LTK (leukocyte receptor tyrosine kinase): 6.53% of control activity at 0.1uM; 3.96% of control activity at 1uM
- MAPK9 (mitogen-activated protein kinase 9): 10.92% of control activity at 1uM
- NUAK1 (NUAK family kinase 1): 14.96% of control activity at 1uM
- PTK2B (protein tyrosine kinase 2 beta): 4.52% of control activity at 0.1uM; 2.24% of control activity at 1uM
- TSSK1B (testis specific serine kinase 1B): 4.64% of control activity at 1uM
- TSSK2 (testis specific serine kinase 2): 9.24% of control activity at 1uM
- TTK (TTK protein kinase): 14.4% of control activity at 1uM

Compound: GSK1220512A
